Organism: Homo sapiens
Source: ChEA3 tissue library, liver
Content: genes co-expressed with the factor in samples of this tissue

Co-expressed genes (300):
AP1S3 AC012454.4 VASH2 CD58 ODCP UBBP4 ACTG1P20 SFR1 ACTBP2 MGC2752 XRCC4 BCL2L15 ZNF283 ZNF90P3 UBA52P6 SENP3-EIF4A1 AC110926.4 RP11-681N23.1 RP11-345J4.5 RP11-566K19.12 ACTG1P1 AC011933.2 JPT1 ACTBP11 CTC-512J14.7
RHNO1 E2F3P2 LA16C-3G11.7 PABIR3 VTA1 P2RX5-TAX1BP3 AL353898.1 MED18 GAPDHP72 MYT1L DNAAF10 C9orf85 RPS6P25 ACTG1P19 GAPDHP1 EIF4A1P4 PHLDA2 METTL2B RUNDC1 SMAGP RPL39L ACTG1P9 PSMD10 ACTG1P11 ACTG1P2
DCUN1D5 MANSC1 RP11-486A14.1 RP11-408P14.1 CYSTM1 DUSP12 POTEE GAPDHP61 NME6 TUBBP1 PABPC1P3 LYZ RP11-288E14.2 LRRD1 RPL24P2 TBCCD1 SHC1P2 KRT10 MAP1LC3C RPL13AP20 ARHGEF39 RP11-339B9.1 RNF222 RNF7 GAPDHP44
RP1-199J3.5 GAPDHP64 GGPS1 MPV17 POTEF CLIC1 UBBP1 AC069542.1 WTAPP1 MTFMT RP11-208P4.1 NACA3P CKS2 IHO1 YEATS4 TUBB2BP1 NFXL1 ZNF556 RPS6P20 HSP90AB2P MRPS17P1 EIF4A1P10 HSPE1-MOB4 ATP5F1EP2 AC073264.10
POLR3K CTSE GAPDHP38 SRI ZIM3 CENPL FZD3 RP11-356M20.1 C2orf15 METTL5 RCN2 TSNAX ERN2 POTEKP BIK GAPDHP21 MED10 KRT19P1 CTD-2132N18.3 C14orf119 GPR12 RP13-198D9.4 VILL CIMIP2A TSPAN8
METTL2A MORN3 EIF2S2P4 ZSCAN16 CDC42EP2 EEF1E1 RTCA MTBP FBXO6 TIPIN ACTBP9 UTP11 MRPL42 RP11-665C16.9 KRT8P5 DYNC1LI1 DRAXIN STN1 RP5-859M6.1 TMEM117 PRELID3B SLC61A1 EXOSC3 PIGF H2AZ1
PRELID1P1 MYL12B RPL32P29 HMGB1P39 DIRAS2 PCLAF KRT8P17 FUT2 ZBTB3 ZNF430 FANCF MAP2K4 GAPDHP60 GSKIP SUMO2 TSPAN3 ACTG1P12 NME1-NME2 CMTM7 COX6B2 MISP EIF3FP3 TPI1 CFAP74 RNF183
AC007679.1 AGR2 KRT8P14 STEEP1 TBCC AACS SBDSP1 TFF1 AC016739.2 CTD-2267D19.4 GAPDHP63 EEF1GP1 DUSP18 RP11-420H19.3 EEF1A1P8 KRT8P45 GAPDHP65 AL354828.2 ZNF90 KRT8P37 DPM1 AC018738.2 KRT18P38 TAF9 RPL5P8
TNFRSF11A TUBAL3 MKRN2OS MMP1 ELOVL1 KRT8P9 KRT8P19 B9D2 KRT18P65 TNFSF15 DYNC2LI1 CFL1P4 HAT1 PIGW NOA1 HDAC8 KRT8P7 MST1R NUDT15 ALKBH4 TSPO PDE4C TSPAN1 GAPDHP2 EEF1B2P4
KRT8P3 KRT18P3 CTD-2501B8.5 RPL36AP10 COMMD2 RPL36A-HNRNPH2 RP5-1106E3.1 MYL12AP1 GAPDHP68 ZNF20 MAD2L1 KRT8P1 YWHAZP6 TECRP1 CENPH ZNF426 RP11-159J3.1 VDAC2 RP11-124D2.7 CALM2 ARHGAP42P4 ARPC2 PPP2CA RP11-378G13.2 KRT8P23
NACA4P ABITRAM ISY1 TPI1P2 CSTF1 KRT8P31 DUSP11 RPL23AP12 GAPDHP69 TMPRSS12 ISG20L2 TLL2 RPS2P32 AIPL1 KRT18P23 ELOCP33 MTX2 DYNLT1 CEP76 ZNF620 ARPC3 DYNLT2B ZNF724 RP11-648O15.1 RP11-586D19.1
SFT2D1 MORF4L1P1 BUD31 DBR1 RP11-234B24.6 KRT18P14 MED6 KRT8P50 LDHAP4 ATG10 PSMD10P2 TMEM68 KRT8P32 CIAPIN1 CDHR4 BLOC1S4 CDH3 BIN3 FBXW9 PUDP TUBB8P7 VBP1 TSG101 KRT18P66 TIMM23

Transcription factor: ZNF669 (zinc finger protein 669)
